# tRNA N2-guanine methylation

Organism: Mus musculus
Source: Gene Ontology annotations
Aspect: biological process
Evidence codes: IEA electronic annotation; ISO sequence orthology; ISS sequence or structural similarity

The process whereby a guanine in a tRNA is methylated at the N2 position of guanine.

Genes annotated directly (2):
- Trmt1 (tRNA methyltransferase 1): involved in, ISS; IEA; ISO
- Trmt1l (tRNA methyltransferase 1 like): involved in, ISO

Identifier: GO:0002940
Parent terms: is a tRNA methylation
